# PMC4275180-pbio.1002026.s016.xlsx-Sheet1-p-KDM3A HS Binding Gene MAP3K14

Organism: Homo sapiens
Source: Enrichr library Rummagene kinases
Set type: gene sets mined from supplementary tables of open-access papers
Resource: https://rummagene.com/

Genes (386):
AANAT, ABCA2, ABHD15, ABTB1, ACAA1, ACVR2B, ADAM15, ADGRG5, ADORA2A, AEBP2, AFDN, AGPAT2, AHDC1, AHNAK, AK3, AKT1, ALOXE3, ALYREF, AMIGO3, ANAPC11, ANAPC2, ANKH, ANKLE1, ANTKMT, APOB,
APPL1, ARAP1, ARFRP1, ARHGAP45, ARHGDIA, ARL6IP4, ARPC1B, ARRB2, ATG3, ATP2A2, ATP5F1D, ATPAF2, B3GNT2, B3GNT3, B4GALNT4, BACE2, BAG5, BET1L, BHLHE23, BMP8A, BMP8B, BRCA2, BRMS1, C1QTNF12, C2CD2L,
C8G, CACNG1, CALM1, CAMKK2, CARS1, CBARP, CCDC102A, CCDC106, CCDC137, CCDC170, CCDC78, CCDC92, CD7, CDC34, CDC42EP3, CDC42EP4, CENPB, CERS3, CERS5, CHD1L, CHMP2A, CHST2, CKB, CLDN3, CLYBL,
COA8, COPRS, CPEB2, CPTP, CRIP2, CTDSP1, CTIF, CTPS1, CTU2, CUEDC1, CXCL12, CYB5D2, CYP4V2, CYSRT1, DAB2IP, DACH1, DDX51, DERL3, DGAT1, DGKZ, DIPK1B, DNAAF11, DNAJB1, DUS1L, DVL2,
EFHD2, EGR2, EMC6, EMD, EME2, ENKD1, ERBIN, EXTL3, EZH2, FAAP100, FAM8A1, FARS2, FBXO31, FERMT3, FGF22, FGFR3, FHIP2A, FICD, FKBP10, FLNA, FOXJ1, FOXO3, GALNT3, GAS2L1, GATD3,
GID4, GLIPR2, GMPPB, GPS1, GPS2, GRHL1, GRIN3B, GRM8, HAGHL, HCFC1R1, HDAC10, HDDC3, HDGF, HELZ, HERC1, HIC1, HIRA, HMGA1, HOXB7, HRAS, HSP90AA1, HSP90AA4P, HSP90AB1, HSP90AB3P, HSPD1,
HSPE1, IAH1, IER2, IFITM5, IGFL2, IGFL3, IGFL4, INPP5E, INTS11, IRF2BP1, IRF2BPL, ISYNA1, ITM2C, JUN, KAT6B, KCMF1, KCNH8, KCTD11, KISS1, KLC1, KRT19, LDLRAP1, LHPP, LMNTD2, LRP8,
LRRC14, LRRC56, LRTM2, LTBP2, LYRM4, MAFG, MAFK, MAMDC4, MAP1LC3B, MAP1LC3B2, MAP3K5, MAP3K9, MAPK11, MAPK15, MAPKAPK3, MCRIP2, MEIS3, MEIS3P1, MEIS3P2, MKNK2, MROH6, MRPL23, MRPL40, MRPS34, MTHFD1L,
MXD4, MYD88, MYDGF, MYRF, NAPRT, NCLN, NCOR2, NDST2, NDUFB2, NELFB, NEURL1, NEUROD1, NFAT5, NFS1, NFYA, NHSL3, NME3, NOM1, NOTCH1, NOTUM, NR2C2AP, NR2F1, NR4A3, NRARP, NRXN2,
NUDT18, OARD1, ORAI3, OXLD1, P3H4, PAK1, PAQR4, PARP3, PAX8, PCSK4, PDF, PDGFB, PEDS1, PEDS1-UBE2V1, PHF23, PHPT1, PIGQ, PIM3, PLEKHF1, PNLIPRP2, PNMA1, PNPLA2, POLDIP3, POLR1E, PPARD,
PPIF, PPM1M, PPP1R9B, PPP2R2A, PRDM16, PRKD2, PROC, PRSS8, PRXL2A, PTBP1, PTDSS2, PTGER3, PTGFRN, PTMA, PTPRJ, PUSL1, PWWP2B, RAB12, RAB40C, RAP2B, RAPGEF6, RASSF7, RBM15B, RBM33, RECQL4,
REEP6, RERG, RFNG, RGS10, RHPN1, RIC8A, RILP, RIN1, RIN3, RNASET2, RNF126, RNF19A, RNF208, ROMO1, RPL8, RPS5, RRP9, RSBN1, RTL1, SACK1A, SAMD1, SCARF1, SCRT1, SEMA4A, SEMA4C,
SENP6, SEPTIN3, SERPINH1, SETD2, SETD7, SFMBT2, SIM2, SINHCAF, SKIL, SLC25A1, SLC25A29, SLC33A2, SLC35A5, SLC46A2, SLC4A11, SNX22, SPEF1, SPSB2, SSBP4, SSNA1, ST3GAL3, STK11, STT3B, STUB1, SUCLG1,
SYCE2, SYDE2, SYNE4, SYT15, SYT15B, TACC3, TAF4B, TAX1BP3, TEF, THAP7, THEMIS2, THOP1, TMC8, TMEM121B, TMEM129, TMEM170A, TMEM250, TMEM52, TMEM89, TNIP2, TONSL, TP53I13, TP53INP1, TPRG1L, TPST1,
TRIM11, TRIM17, TRIM25, TSC22D2, TSPAN9, TUBB3, TUBGCP6, TYMS, UBE2A, UBE2J2, UBE2O, UHRF1, UNC45A, USP9X, UTS2R, UVSSA, VARS1, VASN, VIM, WIPF1, YWHAZ, ZAR1L, ZBTB42, ZDHHC11, ZDHHC11B,
ZDHHC8, ZFAND2A, ZFP36, ZFPM1, ZFPM2, ZGPAT, ZIC2, ZNF664, ZNF831, ZXDC, ZZEF1

Study: PMC4275180
